carboxylic acid transmembrane transporter activity
Canis lupus familiaris, Gene Ontology annotations

Enables the transfer of carboxylic acids from one side of a membrane to the other. Carboxylic acids are organic acids containing one or more carboxyl (COOH) groups or anions (COO-).

Identifier: GO:0046943
Parent terms: is a transmembrane transporter activity
Child terms with annotated genes: sulfur amino acid transmembrane transporter activity (7); beta-alanine transmembrane transporter activity (2); proline:proton symporter activity (1); proline:sodium symporter activity (3); dicarboxylic acid transmembrane transporter activity (51); UDP-glucuronate transmembrane transporter activity (2); monocarboxylic acid transmembrane transporter activity (34); L-ascorbate:sodium symporter activity (1); bile acid transmembrane transporter activity (13); tricarboxylic acid transmembrane transporter activity (5); aromatic amino acid transmembrane transporter activity (9); L-amino acid transmembrane transporter activity (61); gamma-aminobutyric acid transmembrane transporter activity (7); glycine transmembrane transporter activity (7); L-ascorbic acid transmembrane transporter activity (1); secondary active monocarboxylate transmembrane transporter activity (15); branched-chain amino acid transmembrane transporter activity (8); alanine transmembrane transporter activity (12); ATPase-coupled carboxylic acid transmembrane transporter activity (2); D-amino acid transmembrane transporter activity (1); S-adenosyl-L-methionine:S-adenosyl-L-homocysteine antiporter activity (1)
Aspect: molecular function
Evidence codes: IBA biological aspect of ancestor; IEA electronic annotation

Genes annotated directly (2):
- ABCB1 (ATP binding cassette subfamily B member 1): enables, IEA
- ABCC1 (ATP binding cassette subfamily C member 1): enables, IBA; IEA

Further genes annotated to more specific terms (155):
A0A8I3NC10, A0A8I3P3R2, ABCB11, ABCC11, ABCC2, ABCD1, ABCD2, ABCD3, ABCD4, CD36, CELSR3, CTNS, GRIA1, GRIA2, GRIA3, GRID1, GRID2, GRIK2, GRIK3, GRIK5, GRIN1, GRIN2A, GRIN2B, GRIN2C, GRIN2D,
GRIN3A, GRIN3B, LOC100683471, LOC100686848, LOC119866851, LOC119869278, LOC482987, MFSD12, MFSD2A, SFXN1, SFXN3, SFXN5, SLC10A1, SLC10A2, SLC10A3, SLC10A4, SLC10A6, SLC13A2, SLC13A3, SLC13A5, SLC15A4, SLC16A10, SLC16A11, SLC16A13, SLC16A14,
SLC16A3, SLC16A4, SLC16A5, SLC16A6, SLC16A7, SLC16A8, SLC16A9, SLC17A5, SLC17A6, SLC17A7, SLC17A8, SLC19A1, SLC1A1, SLC1A2, SLC1A3, SLC1A4, SLC1A5, SLC1A6, SLC1A7, SLC22A13, SLC22A2, SLC22A6, SLC23A1, SLC25A1, SLC25A10,
SLC25A11, SLC25A12, SLC25A13, SLC25A15, SLC25A18, SLC25A2, SLC25A21, SLC25A22, SLC25A26, SLC25A29, SLC25A35, SLC25A38, SLC25A44, SLC26A1, SLC26A10, SLC26A2, SLC26A4, SLC26A5, SLC26A7, SLC26A8, SLC26A9, SLC27A1, SLC27A2, SLC27A4, SLC27A5,
SLC27A6, SLC32A1, SLC35D1, SLC35D2, SLC36A1, SLC36A2, SLC36A4, SLC38A1, SLC38A10, SLC38A11, SLC38A2, SLC38A3, SLC38A4, SLC38A5, SLC38A6, SLC38A7, SLC38A8, SLC38A9, SLC3A1, SLC3A2, SLC43A1, SLC43A2, SLC46A1, SLC47A1, SLC51A,
SLC51B, SLC5A12, SLC5A8, SLC66A1, SLC6A1, SLC6A11, SLC6A12, SLC6A13, SLC6A14, SLC6A15, SLC6A20, SLC6A5, SLC6A6, SLC6A7, SLC6A8, SLC7A1, SLC7A10, SLC7A11, SLC7A2, SLC7A5, SLC7A6, SLC7A7, SLC7A8, SLC7A9, SLCO1A2,
SLCO1B2, SLCO1C1, SLCO2B1, TSPO2, UCP2
